# negative regulation of signal transduction

Organism: Homo sapiens
Source: miEAA, miRPathDB GO Biological process mature

microRNAs (101):
hsa-miR-101-3p, hsa-miR-106a-5p, hsa-miR-106b-5p, hsa-miR-107, hsa-miR-10b-5p, hsa-miR-124-3p, hsa-miR-125a-5p, hsa-miR-125b-5p, hsa-miR-126-3p, hsa-miR-1277-3p, hsa-miR-128-3p, hsa-miR-130a-3p, hsa-miR-130b-3p, hsa-miR-132-3p, hsa-miR-133a-3p, hsa-miR-133b, hsa-miR-135a-5p, hsa-miR-138-5p, hsa-miR-140-5p, hsa-miR-141-3p, hsa-miR-144-3p, hsa-miR-145-5p, hsa-miR-146a-5p, hsa-miR-148a-3p, hsa-miR-152-3p,
hsa-miR-153-3p, hsa-miR-155-5p, hsa-miR-15a-5p, hsa-miR-15b-5p, hsa-miR-16-5p, hsa-miR-17-5p, hsa-miR-181a-5p, hsa-miR-182-5p, hsa-miR-187-3p, hsa-miR-1908-5p, hsa-miR-194-5p, hsa-miR-195-5p, hsa-miR-199a-3p, hsa-miR-199a-5p, hsa-miR-19a-3p, hsa-miR-19b-3p, hsa-miR-200a-3p, hsa-miR-200b-3p, hsa-miR-200c-3p, hsa-miR-202-3p, hsa-miR-203a-3p, hsa-miR-204-5p, hsa-miR-205-5p, hsa-miR-206, hsa-miR-20a-5p,
hsa-miR-20b-5p, hsa-miR-21-5p, hsa-miR-212-3p, hsa-miR-214-3p, hsa-miR-218-5p, hsa-miR-22-3p, hsa-miR-223-3p, hsa-miR-23a-3p, hsa-miR-26a-5p, hsa-miR-27a-3p, hsa-miR-29a-3p, hsa-miR-29b-3p, hsa-miR-29c-3p, hsa-miR-301a-3p, hsa-miR-301b-3p, hsa-miR-30a-3p, hsa-miR-31-5p, hsa-miR-3148, hsa-miR-3175, hsa-miR-34a-3p, hsa-miR-34a-5p, hsa-miR-34c-5p, hsa-miR-3690, hsa-miR-376c-3p, hsa-miR-424-5p,
hsa-miR-429, hsa-miR-4295, hsa-miR-451a, hsa-miR-454-3p, hsa-miR-4667-5p, hsa-miR-4678, hsa-miR-4700-5p, hsa-miR-491-5p, hsa-miR-494-3p, hsa-miR-497-5p, hsa-miR-518c-3p, hsa-miR-519a-3p, hsa-miR-519c-3p, hsa-miR-519d-3p, hsa-miR-625-3p, hsa-miR-630, hsa-miR-663a, hsa-miR-708-5p, hsa-miR-744-5p, hsa-miR-8089, hsa-miR-9-5p, hsa-miR-92a-3p, hsa-miR-92b-3p, hsa-miR-93-5p, hsa-miR-96-5p,
hsa-miR-98-5p
